cerebellar atrophy with seizures and variable developmental delay
Xenopus tropicalis, Alliance of Genome Resources disease annotations

An autosomal recessive intellectual developmental disorder characterized by cerebellar ataxia associated with atrophy of the cerebellar vermis on brain imaging, seizures, and variable developmental delay that has material basis in homozygous or compound heterozygous mutation in the CACNA2D2 gene on chromosome 3p21.

Identifier: DOID:0070741
Synonyms: CACNA2D2-related disorder; CASVDD
Parent terms: is a autosomal recessive intellectual developmental disorder; is a epilepsy; is a Developmental Disabilities; is a primary cerebellar degeneration
Evidence codes: IEA electronic annotation

Associated genes (1):
- cacna2d2 (calcium voltage-gated channel auxiliary subunit alpha2delta 2): implicated via orthology, IEA based on CACNA2D2 (Hsa)
